Organism: Danio rerio
Source: ZFIN single-gene phenotypes, by affected structure or process
Aspect: biological process

Genes whose perturbation gives this phenotype (1):
- gja9a (gap junction protein alpha 9a): (process quality) gja9a<hu1795/hu1795> ZDB-PUB-110811-5

Further genes annotated to more specific terms (66):
- adgrv1 (adhesion G protein-coupled receptor V1)
- alms1 (ALMS1 centrosome and basal body associated protein)
- arr3a (arrestin 3a, retinal (X-arrestin))
- atp5if1a (ATP synthase inhibitory factor subunit 1a)
- blc
- bld
- blin
- bru
- cacna1fa (calcium voltage-gated channel subunit alpha1 Fa)
- cc2d2a (coiled-coil and C2 domain containing 2A)
- cep290 (centrosomal protein 290)
- cerkl (CERK like autophagy regulator)
- chm (CHM Rab escort protein)
- col4a5 (collagen type IV alpha 5 chain)
- crx (cone-rod homeobox)
- dada
- dlat (dihydrolipoamide S-acetyltransferase (E2 component of pyruvate dehydrogenase complex))
- dln
- edpo
- exa
- fad
- get1 (guided entry of tail-anchored proteins factor 1)
- get3 (guided entry of tail-anchored proteins factor 3, ATPase)
- gnat2 (G protein subunit alpha transducin 2)
- gpr179 (G protein-coupled receptor 179)
- grk1b (G protein-coupled receptor kinase 1 b)
- grk7a (G protein-coupled receptor kinase 7a)
- grm6b (glutamate metabotropic receptor 6b)
- gucy2d (guanylate cyclase 2D, retinal)
- gucy2f (guanylate cyclase 2F, retinal)
- ift54 (intraflagellar transport 54)
- laj
- lamb1a (laminin subunit beta 1a)
- lamc1 (laminin subunit gamma 1)
- lhx2b (LIM homeobox 2b)
- lrp2a (low density lipoprotein receptor-related protein 2a)
- lrpap1 (low density lipoprotein receptor-related protein associated protein 1)
- mak (male germ cell-associated kinase)
- mich
- miss
- myo7aa (myosin VIIAa)
- mzr
- nebo
- nphp3 (nephronophthisis 3)
- nyx (nyctalopin)
- occ
- pde6c (phosphodiesterase 6C, cGMP-specific, cone, alpha prime)
- pdhb (pyruvate dehydrogenase E1 subunit beta)
- pdzk1 (PDZ domain containing 1)
- per1b (period circadian clock 1b)
- poa
- rer1 (retention in endoplasmic reticulum sorting receptor 1)
- rp1l1a (rp1 like 1a)
- rp2 (RP2 activator of ARL3 GTPase)
- rpgrip1 (RPGR interacting protein 1)
- sacs (sacsin molecular chaperone)
- shir
- si:ch211-185a18.2 (si:ch211-185a18.2)
- slc17a6b (solute carrier family 17 member 6b)
- snev
- stil (STIL centriolar assembly protein)
- unc119b (unc-119 lipid binding chaperone B)
- unm_t30433
- ush1c (Usher syndrome 1C)
- ush2a (Usher syndrome 2A (autosomal recessive, mild))
- walk

Phenotype: sensory perception of light stimulus
The series of events required for an organism to receive a sensory light stimulus, convert it to a molecular signal, and recognize and characterize the signal. This is a neurological process.
Identifier: GO:0050953
Parent terms: is a sensory perception
Child terms with annotated genes: visual perception (63); detection of light stimulus involved in sensory perception (26)
